cellular respiration
Aspergillus nidulans FGSC A4, Gene Ontology annotations

The enzymatic release of energy from inorganic and organic compounds (especially carbohydrates and fats) which either requires oxygen (aerobic respiration) or does not (anaerobic respiration).

Identifier: GO:0045333
Synonyms: oxidative metabolic process; oxidative metabolism
Parent terms: is a energy derivation by oxidation of organic compounds
Child terms with annotated genes: aerobic respiration (96); anaerobic respiration (2); respiratory electron transport chain (46)
Aspect: biological process
Evidence codes: IEA electronic annotation

Genes annotated directly: involved in, IEA (4):
ANIA_00357 ANIA_04388 ANIA_02916 ANIA_10642

Further genes annotated to more specific terms (102):
gpdA, ANIA_00896, ANIA_08525, acoB, acoA, aclA, pdx1, ANIA_03922, ANIA_11303, ANIA_11499, ANIA_10973, ANIA_02315, ANIA_09401, ANIA_03223, ANIA_03467, enoA, ANIA_06297, ANIA_01743, rip1, ANID_20001, ANIA_06287, ANIA_05670, ANIA_02875, pgkA, kgd1,
ANIA_10553, alxA, ANIA_03466, ANIA_02414, pkiA, ANIA_08273, ANID_20014, ANIA_05969, ANIA_08118, ANIA_00394, ANID_20018, ANID_20007, ANIA_06077, ANIA_05790, ANIA_05497, ANIA_06717, lbsA, ANIA_05888, ANID_20008, ANIA_07500, mcsA, ANIA_01888, ANID_20002, ANIA_11347, hxkA,
ANID_20019, ANIA_05908, niiA, ANIA_02638, ANIA_01003, ANIA_05031, ANIA_11251, ANIA_06499, ANIA_10585, ANIA_09315, ANIA_04297, tpiA, ANIA_00943, ANIA_05971, ANIA_02334, citA, ANIA_05300, ANIA_07000, ANIA_05703, ANID_20012, ANIA_01193, cox5b, ANIA_01063, ANIA_08793, ANID_20005,
sdh2, ANIA_02436, ANIA_04977, ANIA_08707, ANIA_02180, ANIA_07629, ANIA_04255, niaD, ANIA_07497, ANIA_01202, cycA, ANIA_06037, ANIA_02583, ANIA_04164, ANIA_02295, ANIA_02999, ANIA_05597, ANID_20000, ANIA_07642, ANIA_00802, ANIA_00403, ANIA_09403, ANIA_05162, ANIA_06708, ANIA_04288,
ANIA_03059, ANIA_02316
